# Cytochrome c iModulon

Organism: Escherichia coli K-12 MG1655
Source: iModulonDB, dataset precise1k
Method: independent component analysis of an RNA expression compendium
Expression variance explained: 0.33%

Member genes:
- nrfA (b4070): cytochrome c552 nitrite reductase [Energy production and conversion]
- nrfB (b4071): periplasmic nitrite reductase penta-heme c-type cytochrome [Energy production and conversion]
- nrfC (b4072): putative menaquinol-cytochrome c reductase 4Fe-4S subunit [Energy production and conversion]
- nrfD (b4073): putative menaquinol-cytochrome c reductase subunit NrfD [Inorganic ion transport and metabolism]
- nrfE (b4074): putative cytochrome c-type biogenesis protein NrfE [Post-translational modification, protein turnover,and chaperones]
- nrfG (b4076): putative formate-dependent nitrite reductase complex subunit NrfG [Post-translational modification, protein turnover,and chaperones]

Regulator: FlhDC and IHF and NsrR and NarL and NarP and Fis and Fnr
Function: Cytochrome c-552 and putative cytochrome c-related proteins
Category: Uncharacterized
Overlap with the known regulon: precision 100%, recall 86%
